# AC023271.2

Organism: Homo sapiens
Source: miEAA, NPInter mature

microRNAs (2):
hsa-miR-3184-3p, hsa-miR-423-5p
